# regulation of ATP-dependent activity (GO:0043462)

Organism: Mus musculus
Source: miEAA, GO Annotations indirect mature

microRNAs (16):
- mmu-miR-124-3p
- mmu-miR-17-5p
- mmu-miR-181a-5p
- mmu-miR-1941-3p
- mmu-miR-1a-3p
- mmu-miR-223-3p
- mmu-miR-340-5p
- mmu-miR-34b-5p
- mmu-miR-425-5p
- mmu-miR-466d-5p
- mmu-miR-466i-5p
- mmu-miR-466k
- mmu-miR-466l-5p
- mmu-miR-541-5p
- mmu-miR-7b-5p
- mmu-miR-9-5p
